Kinase: TYRO3 (TYRO3 protein tyrosine kinase)
Species: Homo sapiens
Database: KEA3, prePPI library
Content: binding partners predicted by PrePPI

Interacting proteins (70):
- A2M (alpha-2-macroglobulin)
- ABL2 (ABL proto-oncogene 2, non-receptor tyrosine kinase)
- ALK (ALK receptor tyrosine kinase)
- APOE (apolipoprotein E)
- AXL (AXL receptor tyrosine kinase)
- BLK (BLK proto-oncogene, Src family tyrosine kinase)
- BRAF (B-Raf proto-oncogene, serine/threonine kinase)
- CHRNB3 (cholinergic receptor nicotinic beta 3 subunit)
- COPS5 (COP9 signalosome subunit 5)
- CSK (C-terminal Src kinase)
- EPHA10 (EPH receptor A10)
- EPHA8 (EPH receptor A8)
- EPHB1 (EPH receptor B1)
- EPHB4 (EPH receptor B4)
- ERBB2 (erb-b2 receptor tyrosine kinase 2)
- ERBB3 (erb-b2 receptor tyrosine kinase 3)
- ERBB4 (erb-b2 receptor tyrosine kinase 4)
- FGFR1 (fibroblast growth factor receptor 1)
- FGFR2 (fibroblast growth factor receptor 2)
- FGFR3 (fibroblast growth factor receptor 3)
- FGFR4 (fibroblast growth factor receptor 4)
- FGR (FGR proto-oncogene, Src family tyrosine kinase)
- FLT4 (fms related receptor tyrosine kinase 4)
- FYN (FYN proto-oncogene, Src family tyrosine kinase)
- GAS6 (growth arrest specific 6)
- HCK (HCK proto-oncogene, Src family tyrosine kinase)
- HDLBP (high density lipoprotein binding protein)
- HSP90AA1 (heat shock protein 90 alpha family class A member 1)
- IKBKG (inhibitor of nuclear factor kappa B kinase regulatory subunit gamma)
- IRAK1 (interleukin 1 receptor associated kinase 1)
- JAK3 (Janus kinase 3)
- KDM6B (lysine demethylase 6B)
- KDR (kinase insert domain receptor)
- KLK4 (kallikrein related peptidase 4)
- KRT40 (keratin 40)
- KRTAP10-3 (keratin associated protein 10-3)
- KRTAP10-7 (keratin associated protein 10-7)
- KRTAP10-8 (keratin associated protein 10-8)
- KRTAP10-9 (keratin associated protein 10-9)
- KRTAP4-2 (keratin associated protein 4-2)
- KRTAP5-9 (keratin associated protein 5-9)
- LCK (LCK proto-oncogene, Src family tyrosine kinase)
- LMTK1 (lemur tail kinase 1)
- LNX1 (ligand of numb-protein X 1)
- LPAR1 (lysophosphatidic acid receptor 1)
- LYN (LYN proto-oncogene, Src family tyrosine kinase)
- MAP3K10 (mitogen-activated protein kinase kinase kinase 10)
- MAP3K11 (mitogen-activated protein kinase kinase kinase 11)
- MATK (megakaryocyte-associated tyrosine kinase)
- MDFI (MyoD family inhibitor)
- MERTK (MER proto-oncogene, tyrosine kinase)
- MINK1 (misshapen like kinase 1)
- MST1R (macrophage stimulating 1 receptor)
- NTRK1 (neurotrophic receptor tyrosine kinase 1)
- NTRK2 (neurotrophic receptor tyrosine kinase 2)
- PAK1 (p21 (RAC1) activated kinase 1)
- PIK3R1 (phosphoinositide-3-kinase regulatory subunit 1)
- PROS1 (protein S)
- PTK2B (protein tyrosine kinase 2 beta)
- RET (ret proto-oncogene)
- ROS1 (ROS proto-oncogene 1, receptor tyrosine kinase)
- SRC (SRC proto-oncogene, non-receptor tyrosine kinase)
- SRMS (src-related kinase lacking C-terminal regulatory tyrosine and N-terminal myristylation sites)
- TNIP1 (TNFAIP3 interacting protein 1)
- TNK1 (tyrosine kinase non receptor 1)
- TNK2 (tyrosine kinase non receptor 2)
- TXK (TXK tyrosine kinase)
- TYRO3 (TYRO3 protein tyrosine kinase)
- YES1 (YES proto-oncogene 1, Src family tyrosine kinase)
- YWHAE (tyrosine 3-monooxygenase/tryptophan 5-monooxygenase activation protein epsilon)
